Widely spaced primary teeth
Homo sapiens, Human Phenotype Ontology gene annotations

Increased space between the primary teeth. Note this phenotype should be distinguished from increased space due purely to microdontia.

Identifier: HP:0006313
Synonyms: Generalised spacing of primary teeth; Generalized spacing of primary teeth; Wide gaps between baby teeth; Wide gaps between primary teeth; Widely spaced baby teeth; Widely spaced deciduous teeth
Parent terms: is a Widely spaced teeth; is a Abnormal primary tooth morphology

Genes with this phenotype in their diseases (6):
- ERCC6 (ERCC excision repair 6, chromatin remodeling factor): Cockayne syndrome type 1 (ORPHA:90321, occasional); Cockayne syndrome type 2 (ORPHA:90322, occasional)
- ERCC8 (ERCC excision repair 8, CSA ubiquitin ligase complex subunit): Cockayne syndrome type 1 (ORPHA:90321, occasional); Cockayne syndrome type 2 (ORPHA:90322, occasional)
- ERCC4 (ERCC excision repair 4, endonuclease catalytic subunit): Cockayne syndrome type 1 (ORPHA:90321, occasional)
- RNF113A (ring finger protein 113A): trichothiodystrophy 5, nonphotosensitive (OMIM:300953, 2/2)
- WNT10A (Wnt family member 10A): odonto-onycho-dermal dysplasia (OMIM:257980, 3/3)
- ERCC1 (ERCC excision repair 1, endonuclease non-catalytic subunit): Cockayne syndrome type 2 (ORPHA:90322, occasional)
